SPA17 (Homo sapiens): relations recorded in MSigDB transcription factor motif sets

SPA17 has its expression controlled by CEBPA; MIF; NFIL3; PAX4; RFX1; SP3; TCF3; ZEB1.